Organism: Mus musculus
Source: Alliance of Genome Resources disease annotations
Evidence codes: IEA electronic annotation

Associated genes (1):
- Htr2a (5-hydroxytryptamine (serotonin) receptor 2A): implicated via orthology, IEA based on HTR2A (Hsa)

Disease: bruxism
A sleep disorder that involves involuntarily grinding or clenching of the teeth while sleeping.
Identifier: DOID:2846
Synonyms: bruxism - teeth grinding; teeth grinding; teeth grinding disorder; teeth grinding disorders
Parent terms: is a tooth disease; is a sleep disorder
